Mesenchymal cell, Lung, Renal adenocarcinoma
Mus musculus, CellMarker 2.0

Cell Ontology: CL:0008019
Papers: Tumor vessel co-option probed by single-cell analysis. Cell reports 2021 (PMID 34133923)
Tissue: Lung
Condition: Renal adenocarcinoma

Marker genes (1):
- Mgp (matrix Gla protein): experiment (PMID 34133923)
